CLEC11A (Homo sapiens): relations recorded in curated interaction databases

CLEC11A interacts with ACAD10 (BioGRID) [PMID 33961781]; AFG2B (BioGRID) [PMID 33961781]; AHDC1 (BioGRID) [PMID 33961781]; AHR (BioGRID) [PMID 33961781]; AKAP8 (BioGRID) [PMID 26186194, 33961781]; AMD1 (IntAct/BioGRID) [PMID 26186194, 28514442, 33961781]; ARAF (BioGRID) [PMID 33961781]; ARHGAP32 (BioGRID) [PMID 33961781]; ASH1L (BioGRID) [PMID 33961781]; ATAD3B (BioGRID) [PMID 33961781]; B4GALT4 (BioGRID) [PMID 33961781]; BCKDK (BioGRID) [PMID 33961781]; BCOR (BioGRID) [PMID 26186194]; BIRC2 (IntAct/BioGRID) [PMID 26186194, 28514442, 33961781]; BIRC6 (BioGRID) [PMID 26186194, 33961781]; BMP4 (BioGRID) [PMID 33961781]; CDC42EP1 (BioGRID) [PMID 33961781]; CDK5RAP1 (BioGRID) [PMID 33961781]; CEP78 (BioGRID) [PMID 33961781]; CEP85 (IntAct/BioGRID) [PMID 26186194, 28514442, 33961781]; CPS1 (BioGRID) [PMID 33961781]; CTC1 (BioGRID) [PMID 33961781]; DDX28 (BioGRID) [PMID 33961781]; DROSHA (BioGRID) [PMID 33961781]; ESRP2 (BioGRID) [PMID 33961781].
CLEC11A interacts with ETV3 (BioGRID) [PMID 33961781]; FAF2 (IntAct/BioGRID) [PMID 26186194, 28514442, 33961781]; FAM83B (IntAct/BioGRID) [PMID 26186194, 28514442, 33961781]; FBXO28 (IntAct/BioGRID) [PMID 26186194, 28514442, 33961781]; FBXO45 (IntAct/BioGRID) [PMID 28514442, 33961781]; GALC (IntAct/BioGRID) [PMID 26186194, 28514442, 33961781]; GRN (IntAct) [PMID 32814053]; HS3ST1 (BioGRID) [PMID 33961781]; HSPA5 (BioGRID) [PMID 33961781]; HTT (IntAct) [PMID 32814053]; IKBIP (IntAct/BioGRID) [PMID 26186194, 28514442, 33961781]; IQCE (BioGRID) [PMID 33961781]; KITLG (HPRD) [PMID 11920266]; KLHL22 (BioGRID) [PMID 33961781]; LAMB1 (BioGRID) [PMID 33961781]; LAMB2 (BioGRID) [PMID 33961781]; LAMB3 (BioGRID) [PMID 33961781]; LAMC1 (IntAct/BioGRID) [PMID 26186194, 28514442, 33961781]; LAMC2 (BioGRID) [PMID 33961781]; LRRC15 (IntAct/BioGRID) [PMID 28514442, 33961781]; MAD1L1 (IntAct/BioGRID) [PMID 26186194, 28514442, 33961781]; MAP7 (BioGRID) [PMID 33961781]; MAP7D1 (BioGRID) [PMID 33961781]; MBTPS1 (BioGRID) [PMID 33961781]; MISP (BioGRID) [PMID 33961781].
CLEC11A interacts with MYC (IntAct) [PMID 21150319]; MYCBP2 (IntAct/BioGRID) [PMID 26186194, 28514442, 33961781]; NEFL (IntAct) [PMID 32814053]; NUDCD1 (IntAct) [PMID 29021621]; NUDCD3 (BioGRID) [PMID 33961781]; NUP214 (BioGRID) [PMID 26186194]; NUP98 (BioGRID) [PMID 26186194]; OTUD4 (BioGRID) [PMID 33961781]; PAN3 (BioGRID) [PMID 33961781]; PATZ1 (IntAct/BioGRID) [PMID 26186194, 28514442, 33961781]; PEX6 (BioGRID) [PMID 33961781]; PKP2 (BioGRID) [PMID 33961781]; PKP4 (IntAct/BioGRID) [PMID 26186194, 28514442, 33961781]; PLEKHH3 (BioGRID) [PMID 33961781]; POLR2J (BioGRID) [PMID 33961781]; POLRMT (IntAct/BioGRID) [PMID 26186194, 28514442, 33961781]; PPP1R13L (BioGRID) [PMID 33961781]; PRRC2B (IntAct/BioGRID) [PMID 26186194, 28514442, 33961781]; QTRT1 (IntAct/BioGRID) [PMID 26186194, 28514442, 33961781]; RAE1 (BioGRID) [PMID 33961781]; RGPD5 (BioGRID) [PMID 26186194]; RGPD6 (BioGRID) [PMID 26186194]; RNF13 (IntAct/BioGRID) [PMID 26186194, 28514442, 33961781]; SARDH (BioGRID) [PMID 33961781]; SAV1 (IntAct/BioGRID) [PMID 26186194, 28514442, 33961781].
CLEC11A interacts with SEMA3B (BioGRID) [PMID 33961781]; SPRYD3 (BioGRID) [PMID 33961781]; STK3 (BioGRID) [PMID 33961781]; STK4 (BioGRID) [PMID 33961781]; SUGP2 (IntAct/BioGRID) [PMID 26186194, 28514442, 33961781]; TCF20 (BioGRID) [PMID 33961781]; TCF7L2 (BioGRID) [PMID 33961781]; TRAF2 (BioGRID) [PMID 26186194, 33961781]; TRAF7 (IntAct/BioGRID) [PMID 26186194, 28514442, 33961781]; TRMT2A (BioGRID) [PMID 33961781]; TTR (IntAct) [PMID 32814053]; TWNK (BioGRID) [PMID 33961781]; UBAC2 (BioGRID) [PMID 33961781]; UBQLN2 (IntAct/BioGRID) [PMID 32296183]; USP11 (BioGRID) [PMID 33961781]; USP54 (IntAct/BioGRID) [PMID 26186194, 28514442, 33961781]; VWA8 (IntAct/BioGRID) [PMID 26186194, 28514442, 33961781]; WDR59 (BioGRID) [PMID 33961781]; WFS1 (IntAct) [PMID 32814053]; XIAP (IntAct/BioGRID) [PMID 26186194, 28514442, 33961781]; YTHDF1 (BioGRID) [PMID 33961781]; ZBTB21 (BioGRID) [PMID 33961781]; ZNF106 (IntAct/BioGRID) [PMID 26186194, 28514442, 33961781]; ZNF518A (IntAct/BioGRID) [PMID 26186194, 28514442, 33961781]; ZNF805 (BioGRID) [PMID 33961781].
CLEC11A interacts with ZNF865 (IntAct/BioGRID) [PMID 28514442, 33961781]; ZYG11B (IntAct/BioGRID) [PMID 26186194, 28514442, 33961781].